platelet alpha granule organization
Canis lupus familiaris, Gene Ontology annotations

A process that is carried out at the cellular level which results in the assembly, arrangement of constituent parts, or disassembly of a platelet alpha granule. A platelet alpha granule is a secretory organelle found in blood platelets.

Identifier: GO:0070889
Synonyms: platelet alpha granule organisation; platelet alpha-granule organization
Parent terms: is a secretory granule organization
Aspect: biological process
Evidence codes: IEA electronic annotation

Genes annotated directly (1):
- VPS33B (VPS33B late endosome and lysosome associated): involved in, IEA
